# negative regulation of axon extension involved in regeneration

Organism: Caenorhabditis elegans
Source: Gene Ontology annotations
Aspect: biological process
Evidence codes: IMP mutant phenotype

Any process that stops, prevents, or reduces the frequency, rate or extent of axon extension involved in regeneration.

Genes annotated directly (3):
- rpm-1 (E3 ubiquitin-protein ligase rpm-1): involved in, IMP (happens during WBls:0000109; has input kgb-1; occurs in GABAergic neuron) PMID:21670305
- efa-6 (Exchange factor for Arf-6): involved in, IMP PMID:21943602; IMP PMID:26339988
- vhp-1 (Tyrosine-protein phosphatase vhp-1;protein-tyrosine-phosphatase): involved in, IMP (happens during WBls:0000109; occurs in GABAergic neuron) PMID:21670305

Identifier: GO:0048692
Synonyms: down regulation of axon extension involved in regeneration; down-regulation of axon extension involved in regeneration; downregulation of axon extension involved in regeneration
Parent terms: is a negative regulation of axon extension; is a negative regulation of sprouting of injured axon
Regulates: negatively regulates axon extension involved in regeneration
